Organism: Homo sapiens
Source: HGNC gene groups

Members (3):
- PTPRD
- PTPRF
- PTPRS

Gene group: LAR protein receptor tyrosine phosphatase family
References: PMID:34966732.
Identifier: HGNC group 2295
